Disease: dilated cardiomyopathy 1C
Species: Rattus norvegicus
Database: Rat Genome Database disease ontology annotations
Description: A dilated cardiomyopathy that has material basis in mutation in the LDB3 gene on chromosome 10q23.2.
Identifier: DOID:0110423
Synonyms: CMD1C; CMDC1; dilated cardiomyopathy 1C with or without left ventricular noncompaction
Parent terms: is a autosomal dominant disease; is a dilated cardiomyopathy
Evidence codes: ISO sequence orthology; ISS sequence or structural similarity

Genes annotated directly (1):
- Ldb3 (LIM domain binding 3): ISO from CTD; ISO from OMIM; ISO from ClinVar PMID:11696561; 1 more
